# Parl

Organism: Mus musculus
Source: miEAA, NPInter mature

microRNAs (2):
mmu-miR-98-5p, mmu-miR-382-5p
